# amygdalostriatal transition area

Organism: Homo sapiens
Source: Harmonizome dataset Allen Brain Atlas Prenatal Human Brain Tissue Gene Expression Profiles
Set type: tissue
Association: gene-tissue associations by differential expression of gene across tissues
Measurement: gene expression by microarray

High expression (871):
RAPGEF4, GABRD, HTR1F, CLVS2, PENK, SYT10, LOC100130171, GPR62, TMEM272, ERAP1, ADORA2A, RGS9, P2RY1, GPR155, GPR52, ZKSCAN8, ARMC5, SIPA1L1, GLYATL1P4, KSR2, DDN, ABCA13, CLEC1A, KL, SYNPR,
LPIN1, TMEM144, SIX3, CYP24A1, SAG, FHIP2A, XCL1, SLCO1B7, GPR88, ZNF576, SYTL5, HTR1D, PLPPR4, ARL5A, PCDH19, PSCA, THRA, NEXN, GCNT3, SLC24A4, DGKI, XCL2, PTPRM, MNX1-AS1, C1QTNF7,
SPANXA1, NPFFR2, ADAMTS20, LOC284412, GEMIN5, TRIM17, HEY1, LRPPRC, AMD1, SLC35F4, GNAL, N4BP2, SKAP2, CYP26B1, EPHB1, CORT, SLC2A13, EEF1A1P24, LURAP1, SHANK2, PLCXD3, SPANXD, TYR, MADCAM1, KRT38,
RIPK2, GUCY1A1, PPP3CA, ZDBF2, OR6K6, MAST3, ASB11, ADORA2A-AS1, AWAT2, DNM3, HACD2, RAPGEF6, MAPK13, RASAL2, FRMPD4, ZMYM6, IMMP1L, NETO1, PTH, CRACDL, RALGAPA1, ICAM5, OR10H3, CATSPERD, ZNF804A,
UTRN, C6, ZNF770, NPR1, KRTCAP3, RPP38-DT, MAP9, CST6, C5orf58, NANOG, LOC441204, UFL1, ANKRD40, RAB3IP, DDX28, REPS2, ZP1, RXRG, KCNK12, ZSWIM6, SERTAD4, PIP4K2A, FAT1, CHST2, SEMA3B,
RGS14, MAN1A2, NKRF, SERTAD4-AS1, UTP23, VSNL1, TBL1Y, SLC9A5, SMOC2, PLA2G4C, PRR23A, MICU3, CNTNAP5, PROK2, KCNIP3, ZYG11B, PTPDC1, EPB41, DNAJC24, PAWR, B3GALT5-AS1, IKZF4, ERICH3, SPATA31D1, C5orf24,
PPARGC1B, BATF3, LSAMP, EHF, PHF3, OR8U3, NPAS2, NR2C1, AMBN, NDST3, RAB9B, CDKN1B, NAAA, TEKT2, GABRA4, HSPB9, DNAJB14, GABRA2, PPM1K, NEGR1, OXTR, MKX, AGL, NMUR1, JADE2,
MTLN, TRIM26, RAD51AP2, TEX29, SFI1, RYBP, TENT5A, LSMEM2, NBAS, SCAI, PCDH20, CARD18, EHMT1, MYCBP2, LOC100287525, EGR4, ARHGAP6, BCL11B, PPP1R12A, EIF2AK4, LRATD1, ZNF200, LRRC56, SACK1E, ARSJ,
COL5A2, LINC00687, RGS7BP, PEAK1, RGS4, TTTY7, LRRTM2, RAB40A, GRID2, CRYBA4, NPY, ALCAM, P2RX3, RNF216P1, CLDN14, BICDL2, GUCY1B1, ZER1, OR5M3, DBT, MAD1L1, FKTN, CYP19A1, FAM9B, HAPLN4,
PRRT2, AASDHPPT, IPCEF1, AMZ1, MCMDC2, MME, SLC12A8, RAB11FIP2, ZFYVE26, MPP7, SNHG32, CHODL, HJV, DLX6, HTR2C, CCDC196, RUNDC1, ISL1, MBNL1, RSPH4A, PPIG, SDR42E1, ARHGEF37, PAQR3, ANKRD55,
KRTAP10-7, KRT79, TBC1D8B, PHLDA1, KIF25, STRIP2, ZC3H11D, MT1A, LOC100131360, RPA4, EID3, ANXA9, GALNT1, ESRRB, AP3M2, NPY2R, SLX4IP, MAGEL2, ADAMTS2, CPLX4, ELMO1, VSTM2A, ITGBL1, BTBD8, LAMP3,
FGF14, PURG, C6orf132, TGFA, WNT10A, YPEL2, SLC1A1, MBTPS2, PUM1, NDN, GPR149, TNFSF8, CLDN12, SLC35A2, SCN8A, CPNE5, LAMC2, SLITRK4, LOC401098, ATP2B3, SLC30A3, GABRB3, SOWAHA, SPINK5, SLC22A1,
LOC100132249, ANKRD45, MRTFB, LOC645752, EXOC6, TMEM89, PCDHGA12, KCNAB2, SEMA3D, ZNF567, ACOT12, DPY19L2P2, GML, RIPPLY3, PPP1R9A, RNF212, SPINK1, MAPK4, PAK6, NAF1, USP2, LYPD8, FILIP1, LCE1B, CEP68,
TMEM91, RASGEF1A, LHX8, PSG11, FGG, TIAM1, KLHL42, RARB, HAR1A, COL19A1, OR56A5, FLG2, HPGD, ITK, CABLES1, ITPKA, CALCRL, FUZ, ZNF667, CHRM1, LGALS7B, FOXP1, SFRP5, SNX27, DNAH3,
CFAP184, PRKCG, SLC51A, KLC3, TBL1X, TRARG1, WSCD2, XIRP2, ZSCAN22, KCNB1, CCDC91, NECAB1, CCDC122, BHMT2, PATJ, MANSC4, DLG2, VPS50, HCG4, H4C3, CX3CL1, CSRNP3, H1-9P, FBXO38, CNTFR-AS1,
GNRH1, ZNF331, DEFB135, RNASEL, GABRA5, SLC16A8, PIN4P1, KRAS, XKR6, SGCZ, ZNF236, WBP4, CMTM8, DOK6, UBQLN2, NALF2, PER1, S100G, RAET1E, LINGO3, KDELR3, CADM2, ANKRD13A, PKNOX2, FNDC9,
LRRC8B, ARNT2, NGEF, PNMA8A, FBXL21P, RASAL1, RP1L1, PNPT1, SCG5, GKN1, NBN, OR51G1, SMAD3, DUSP28, ZNF503, PRRC2C, CAMTA2, SPATA13, LINC01233, KCNA1, SVOPL, PDE5A, DNHD1, DDX4, ZNF248,
MUC21, TMEM207, AR, SLC25A44, MTPN, CLCN6, OR10A2, PTAFR, ERRFI1, C10orf95, RIN1, GFM2, GPR158, TMC2, TSBP1, ADAMTS17, NCAM1-AS1, ZBED5, STOX2, NAPB, NR1D1, ZNF706, ZNF473CR, SEBOX, LIAT1,
RADX, DNAJB7, ZSCAN12, TNFSF11, JPH4, ATRNL1, KNOP1, ORC5, NNAT, DGKD, TRPM3, CFAP69, TGIF2LY, GRIA2, INSM2, PRMT8, ZNF346, SRP72, ZNF837, MFAP3L, SLC22A25, RAMP1, TTLL2, LPAL2, FHOD1,
THBS3, CSMD3, ALPL, PDZRN3, PLEKHG6, SLIRP-OT1, CAMK2D, LRRC4C, DEPP1, MS4A3, REG3G, RIPPLY1, SIK3, DHX36, AKAP5, PAX6, DUSP9, SLC5A11, AHRR, DHDH, CIART, NPY5R, L3MBTL2, AARD, TMEM35A,
SOCS5, ZDHHC24, DNM1L, HBQ1, ZCCHC12, SLITRK1, SIRPA, ZNF654, PDE2A, ZNF184, DRD1, KCNA3, DNPH1, SLC2A14, CCDC87, KCNK13, PNMA8B, USP30-AS1, SLC35D4, FAM13C, TYRP1, DDX54, NPY1R, FMO2, DACT2,
ACBD5, ARHGAP32, CIMIP6, FOXO1, PDCD11, PDE1B, ZNF185, FSIP1, USP51, PRINS, MARCO, C11orf58, APOB, RNF13, ZNF271P, CCDC6, PDE4B, FGD4, SCN3A, ZNF214, LOC644189, EPOR, OR14I1, ADGRL3, ANKRD20A8P,
RFX5, MEIS1, SLC8A3, DUSP19, TBC1D31, KRTAP4-6, PDE7B, C10orf55, CAMK2A, CYP4Z2P, NOXO1, WWP1, MYO3B, LIPH, NDST4, TENM1, DMC1, LDB2, DZIP3, LDAH, CLEC4D, SH3BGR, NECTIN4, DPP6, NETO2,
METTL6, ZKSCAN1, PDZD8, SYCP2, NMBR, SPRR1A, GABRG1, ZNRF4, RBM22, CEP295, TMEM250, CDK20, KCTD8, GRIN2B, DDX42, KCNJ4, ZFR, LETM2, KCNJ5-AS1, LCE2B, JAG1, MFAP3, TRERF1, RIMS2, EFCAB7,
RINL, PDE10A, ANKS1B, DCAF12L1, GDE1, PARD3, TMSB4Y, ELP4, LINC02873, CALML6, SCG2, SYCE3, EBF1, LINC00158, ZMYND11, NPNT, HOXD11, LRRK1, ARL14, KCNA4, TLE2, LOC391322, STEAP1, DLGAP2, TMEM132E,
MBLAC2, PLEKHG3, ERCC6L2, SGIP1, KRTAP4-8, ENOX2, SLITRK6, PCM1, CAMKMT, TOE1, PGAP1, ANKK1, WBP11P1, CLPB, LRPAP1, CRACR2A, RBFOX1, ZNF658, CAPZA3, F2RL1, SUB1, FCHO1, FAM181A, NOP58, GADL1,
NFYC-AS1, CBX5, DDX3Y, FHL5, SPATA31J1, PTCHD1, CPSF2, SOS1, CAMK4, CFAP47, NPRL2, NPS, HHLA2, AQP7, TEX9, DAPK3, STX17, PTPRR, ANKRD18DP, BRMS1L, ELOVL7, FLRT3, CCL8, CFAP95, PLEKHG4,
ATAD5, WWC2, KCNS2, GRM5, AFG1L, GAD2, RBFOX3, TRIM52, EYA2, PRRT4, YWHAH-AS1, IHH, ZNF318, RPGRIP1L, ZNF436-AS1, GAPDHS, ROBO1, MBOAT7, ANO3, MGC2889, NTRK1, RD3, KLF1, SAYSD1, UNC93B5,
BIRC3, PWARSN, SLC25A31, ACTG2, TANC1, ANKRD50, RANGAP1, SST, FAM222A, FANCL, PPP1R27, CARF, PRRG3, NAALAD2, INO80D, KHDC3L, LOC100133315, SERINC1, GABRG2, KDM2A, COL25A1, PREPL, COX18, IL1RAPL1, TNS3,
VWC2L, GABRA1, DNAJB12, HPSE2, ZNF449, LAMP5, FGF21, EXOC8, NUDT12, PCDH17, MTFP1, KIAA1217, DCTN1-AS1, DRC11, HOOK1, ELOVL4, TGOLN2, JUNB, SFTA3, AADAC, ARHGEF7, MOV10L1, GLYATL1, RAB11FIP1, ASIC3,
STEAP2, SOHLH2, KALRN, SCAMP1-AS1, FBXL22, SPOCK3, PLA2G2A, EPCIP, FBXO28, NPB, WNT7A, ADGRB3, GTSF1, NPPB, DCDC1, DNAJC27, SAFB2, PCYOX1L, CDK5R1, TRIM14, CCDC106, CCDC126, OTUD6B, PLAC8L1, FBXL17,
GPR137C, ZNF721, SLC32A1, CLCN3, ATOSA, SMPD5, CACNB2, CDC40, TPBG, MAPDA, GRP, SEMA5A, RNF31, OLA1, SBSN, C6orf118, CCDC85A, NUCB2, BTN3A3, BEST3, XK, ATXN3, PRR14L, LALBA, CFAP276,
CRISP2, GIT1, DRP2, C2CD4D, HTR4, SDS, RIMBP3, REV3L, ASPHD1, CERT1, ANKRA2, SPANXN2, TSGA10, VPS13D, CASP8AP2, PLGLB1, PAXIP1-DT, PHACTR1, SMPDL3B, MEIS2, ATP13A3, CYP2A6, ERC1, CAPN15, ST3GAL5,
RAB27B, CNDP1, PEG10, ADAM29, IRF6, TBC1D23, LGI1, EXOSC2, IL13RA2, ADAM2, SPTBN1, CRABP1, MT1H, CAMSAP2, ZNF467, NHLRC1, PARP2, RSPO4, BTN3A1, INSYN2A, KCNC1, PWWP3B, YY1P2, LOC100289026, NANP,
PAK1IP1, LOC729652, ARHGEF33, NUPR2, TLCD4, KCNJ1, POLN, ANKRD20A11P, WBP11, RAB39B, DNASE1L3, PLEKHM1, IMPG1, SERPINI2, GABRB1, AHI1, PAX5, AEBP2, SOWAHD, NSFP1, BCLAF1

Low expression (707):
PRR13 CKAP4 LSM1 BST1 KCTD15 DNAJB11 FXYD2 NTAQ1 LINC00938 LOC728613 CTNNBIP1 GBGT1 HERC4 LY6S-AS1 PRSS50 LSS UBE3C FABP1 ARMCX6 TBC1D22A-AS1 SWAP70 TSKS LYRM4 BLVRB ZNF480
PDCD6IP LRRFIP2 NEDD8 DERL1 KMT5A GGTLC2 NAA40 CLCC1 POMP PSMA5 ACVR1 PEPD C1orf174 STX1B NRBP2 DMBX1 FIRRM CCDC136 HEBP2 MMP15 CYB5B HTATIP2 CCDC68 PICALM SLC75A1
FCN1 FOXN3-AS1 HSD17B11 GGTA1P HDAC8 ABCD4 RBM33 OARD1 SUN2 CDR2L HIVEP1 PCGF2 RPE SCYL3 CCDC167 CPLANE2 TNIP2 LINC00339 ULK2 DENND3 SERPINE1 OPN1MW ZCCHC4 ZNF485 ZSCAN16
ZNF19 SEC11A ARL8A ATP2A3 LRRC46 SLC7A1 SLC43A1 FLJ12825 CYB5A RAB29 VOPP1 CCNDBP1 SLC22A10 ITM2B GNAI3 MIEN1 ARHGEF25 SPRED2 NUDT3 ZCCHC3 MAPRE1 CPSF1 LOC389332 ITGA8 PRKCQ
ALDH1B1 ADAM15 TESK2 TNFSF4 ORMDL2 UEVLD DNAJB6 SLC66A3 REX1BD ACO1 PRR13P3 PUS7 DUSP22 DHTKD1 GPX1P1 BRK1 CMTM2 TBC1D19 GLRX2 CP MST1R RAP1A CYGB SSR3 B4GALNT2
DKK2 IRF7 GFOD3P NEDD1 GK LIMCH1 LMF2 SCARNA17 RBPJP6 FREM2 LOC100128775 DMAC2 NRN1 ZNF296 ARHGAP27P1 FLJ22184 METRNL FLII ANKH NDRG1 CAPNS2 ZBTB40 PMF1 CCL27 TXNRD1
LRRC75A DNAJC18 DUSP11 DELE1 SRSF2 GBP7 UGT2B17 ACSM2B RASA1 DUOXA2 ARHGAP4 HLA-L HSD17B12 P2RY4 ACADL LINC01249 RAB37 CTSC LTO1 RRN3P2 NUAK1 RAB4A FERMT2 UBE2D2 PRICKLE1
CAPNS1 NCF1C LOC650157 IER3 CPOX HLA-DOB TUBB1 PDSS2 PINX1 TEN1 OR4A47 NFKB2 SPDYE5 UBE2QL1 SERPINB8 TMEM217 NCF4 TRAF5 CORO1C PAOX PPP4R1 SOX7 DENND2A AP4M1 MRPL46
NME1 SMIM14 UBE2NL ANP32CP SLX1A COLGALT1 RBBP8NL SAV1 ERICH1 PIM1 EPM2A CMYA5 SLC4A8 ACAT2 CYP11A1 LOC440434 PIGN CDH11 TRPC2 CD1B SBK2 RNF5P1 CD27-AS1 FREM1 PLBD1
OBSL1 RNF5 EEFSEC TMEM171 NUDCD3 SGTB PCSK9 NANOGP1 MILR1 ZNF326 GTF2A2 PDIA6 STK40 UBE2J1 RAG1 UTP11 MOSPD2 PFN1 PHETA1 SLC11A1 POLR1G GLIDR IL13 EIF5A2 KRTAP4-3
C12orf56 STK38 TNR AGFG1 LOC392352 NCF2 F10 PLEKHG7 NEUROG2 SPCS2 ZNF441 C15orf40 S100A4 MKNK1 FKBP9P1 LOC131055 LOC342541 NATD1 GANC RCOR3 SERPING1 DNMT3B SLC49A3 HAUS2 PDLIM4
RABEP2 CANT1 C8orf82 HRC PIGH SLC22A4 STARD9 GABPB1 ZFPL1 NAGS DCAF8 VNN2 PFKFB4 SLC17A6 LHFPL1 TJP3 BCL7C VEGFA MTARC1 LOC493754 CEBPG TRIOBP KATNA1 KRTAP4-12 GFER
LBH ZBTB7B CRX OLFML2B RINT1 NECAB3 SMR3A C4A BLVRA MAN2B2 STAP2 ALG11 COLEC11 OTX2 RSU1 CTSG LINC01002 SHLD1 NTF3 CALCOCO2 CBS BMS1 GOLGA2P10 SPAG7 RASSF2
GCNT1 UFD1 ZNF707 LOC644563 LRRC69 INTS4 HIP1R JMJD1C-AS1 TSEN54 ZNF383 LOC100133131 NIPA2 PSMB2 DIP2B UBE2E3 RGPD4-DT CUX2 RAB5IF MINDY3 GPX1 IRAK4 AFF2 ANKRD27 RHBG TMC4
SLC25A34 TPMT TOX3 TCAP CAPN1 FOXA2 UBE2L6 DDAH2 SP140 ARIH2 LAMA5 KLF16 NKX3-1 ASB13 CINP LYG1 ATG13 ARFGEF1 SLC2A8 PLEKHG5 ASB9 SPDYE1 FXYD6 POLR2D AKT3
ZNF100 SYNPO2L DNAAF2 DDX11 PRPS1L1 GCLC ZNF610 TIMM23 DNAH12 PCMT1 VPS26C TFB1M B4GALT4 GABARAP YBEY PSMG2 LOC100270746 LOC100130746 RDH5 LOC729603 FNIP1 SLC39A11 SCUBE1 COL15A1 PCP2
ZNF75A CGB2 COQ10B MUC20 RABIF KRTAP21-1 DAND5 STYXL1 BMPR1A MS4A4A PIP4K2C KHK AOC4P AAAS KEAP1 LOC644422 TENT2 SRPK3 GALNT12 GK3 TBK1 SAR1A CLIC2 SLC6A16 MTNR1A
UGDH CDHR2 PLD1 NOX1 LOC100132240 CTBP2P5 STMP1 TIMM17A CACHD1 CDV3 MGC72080 FOXD4 SUMO4 LOC643997 RALBP1 TNN NLRC4 ZBTB9 CRKL PPIAP26 THBS1 ZFP64 OR4C11 CIAO1 BEND7
XTBD1 ZNF57 HSPA6 GSDMB TNNT2 CXCL17 TSPO DCTPP1 GH1 ARNT LPCAT3 NFKBIB TWIST2 HOXD13 REEP4 CTNS PAFAH2 SLC2A9 ELMOD3 PRR22 PTP4A1 MRPL49 FTMT LRRC26 ZNF727
FLYWCH2 RUMY4 HDC TTC36 FYTTD1 KLF7 ZKSCAN4 PCSK4 PGK1 ZKSCAN3 DRC3 SLC19A1 CNPPD1 TNFRSF17 CASC15 MINDY4 RIN3 CFHR5 METTL4 ZMPSTE24 DCPS SUDS3 SPTLC1 KCNQ4 TAS2R14
ST3GAL3 STARD4 TREML2 AK2 MTIF2 NUDT16 ITGAE PRPF3 LOC643201 YIPF6 SLC1A5 MRS2 LILRB3 NKX6-1 GPR75 CAMP LOC643387 POLG VEGFC EPB41L4A-AS2 AZIN1 TMEM163 LOC402644 ADCYAP1 SULT1A3
PARD6G EXOG MBOAT1 OR4K2 SCGB2B2 ACY1 PEAR1 FBXL9P ARHGEF16 CLN3 LOC126170 CNPY1 NIPSNAP3B AIRE PRSS33 RAD51C CPN1 TAS2R60 SLC35F6 DYNLT1 CASQ2 UMPS TMEM178A TMOD2 LYAR
KRTAP3-2 STT3A INTS4P1 AKTIP CDHR3 CLEC4A NFRKB IGFBP6 OR2F1 PCOLCE TBC1D1 NOP14 OR10W1 CACUL1 RTCB ADAMTS4 GLB1L2 OC90 CHRNB4 TEPSIN RASGEF1C TAMM41 LOC729859 PSMB9 CRYGS
C11ORF48 HAPSTR1 C12orf42 MEA1 ZNF702P NCBP2 TXNRD3 RNF14 CAPS NDUFB3 TIMM44 ESRP1 BMS1P1 COPG1 MRPL43 ARFGEF2 BLZF1 RAP2A CATIP FUCA2 SRRM2 SSU72L6 LOC440292 PLCD4 FLJ42393
CHP1 GABRP AKIRIN2 TPTE2P6 TAF4 KLHL30 FBXL6 TNK2 XBP1 MED10 ARHGEF5 CHMP1B ATP2A1 TM6SF2 FEZ2 SDR39U1 CASP8 MARVELD3 ABCA6 CTAG1B MRGPRX1 COMMD7 ZNF510 PHC1 CLSTN2
ELAVL4 CEP70 RPS6KA1 CEP170P1 KDELR2 CSRP1 OGFRL1 STYX GBP3 CA5A SLC25A32 STARD8 MX2 ZMYND15 GRHL2 ZNF732 VPS13C C5orf52 RNF166 SLC20A1 CYB561D1 SRGAP2C PAFAH1B2 FNDC11 ARHGDIB
PIGS ARSB ASRGL1 CCDC7 PPP1R14B EPN3 ELOVL6 S1PR3 HDDC2 GATAD1 INGX UBQLNL LIM2 ZKSCAN5 FLYWCH1 YAF2 HIBADH SLC39A9 LOC732272 ABCC1 MIR1-1HG ERP29 KXD1 FAAH2 SPAM1
ZNF527 TMEM69 TEP1 RECQL KCNH6 EOLA1 MRGBP HSF2BP DTX2 KCNE1 SLC25A20 IL16 VAV2 NCF1 PPIB HSD17B10 MRPL58 EIF2B2 TTLL5 ID2 CCDC28A CLIC6 RRS1 FZD10-AS1 RTP2
COL11A2 EMID1 CLIP2 OGG1 TMEM105 KARS1 GRID2IP
